# Creld1 (cysteine-rich with EGF-like domains 1)

Organism: Mus musculus
Source: TFLink, small- and large-scale evidence

Targets (1260):
Gpr85, Xpo4, Cxcl2, Psap, Zswim6, Socs4, Zbtb20, Nfkb2, Jdp2, Pde8a, Serpina3f, Siglec5, Nfia, Tmem116, Etv6, P2rx5, Tnfsf9, Dync2h1, Ifi202b, Hsp90aa1, C1qa, P2ry6, Slamf9, Six5, H2-Q4,
Wnt1, Acot7, Pwp1, Vps9d1, Litaf, Galnt10, Ino80c, Col6a5, Il6ra, Orai2, Mttp, Kctd13, Hif1a, A730061H03Rik, Mndal, Tlr4, Clec12a, Il33, Napsa, Gbp4, Irf1, Xaf1, Fam168b, Camk2a, Sh3bp1,
Cask, Slc14a1, Trex1, Crnkl1, Cd274, Cnp, Ccl2, Clec4a2, Pik3r5, Dusp6, Slamf7, Ly96, Slc17a5, 4833439L19Rik, Ehf, Uap1, Gabpb1, Mtmr4, Per1, Ifi204, Ncoa7, Cnbd2, Cdca2, Rhog, Tpm3,
Esrra, Slc9a8, Gpr176, Atf3, Vcam1, Alg13, Efcab9, Irak2, Tap2, Btg2, Zfand2a, Endov, Phtf1, Ccne1, Kif21b, Emp3, Col15a1, Casp4, Inpp4a, Vars1, Xcr1, Ccl4, Flt4, Cfh, Med21,
Sun2, Erc1, Cytip, Il12b, Nr2c2ap, Tnfrsf14, Rpgrip1, Gbp9, Setd1b, Kynu, Bmf, Tgif1, Pip5k1a, Zfp91, Tgtp1, Cfb, Erich1, Bcl2l11, Tapbp, Pde6d, Plagl2, Ints6, Hnrnpc, Ifnlr1, Ccl12,
Nr1d1, Relb, Foxj2, Itga6, Gm14548, Stk25, Arhgap22, Itgb1, Ly6e, Rigi, Sema4d, Ms4a4a, Dapp1, Tet2, Tec, Grk3, Ubac2, Atp6v0a2, Vsir, Cltc, Cct5, Zeb1, Itpripl1, Fndc3a, Tex30,
Sh3bp4, C2cd3, Klhl6, Tbk1, Sh3glb1, Arap1, Il4i1, Glt8d2, Stxbp1, Hnrnpul2, Dennd1b, Slk, Blvrb, Mbnl1, Tmem219, Mrps21, Hmcn2, Dhrs9, Tcf19, Tmem79, Pik3cg, Map3k7, Pgap6, Odr4, Gpn3,
Dagla, Susd3, Map3k14, Gm19684, Amz2, Gpr18, Cdk12, Actg1, Vamp4, Nr1d2, Ccdc71, Ndufa13, Nrxn2, Raf1, Ifit1bl1, Snx17, Pf4, Cd74, Ttc7, Smap1, Sac3d1, Chd4, Lrp10, Ptpra, Yjefn3,
Atat1, Traf1, Bri3bp, Oas3, Ccl3, Ehd1, Nfya, Rbm19, Mcemp1, Nlrp1b, Mageb3, Rbbp7, Nfkbid, Tfe3, Tnpo1, Zc3h12c, Adam34, Eif2ak3, Pfn1, Slc23a2, Men1, Or5k8, Ifi207, Elmo2, Akap10,
Fchsd2, Gm37389, Dph5, Ttll4, Cass4, Dpep2, Il18rap, Sp110, Fam111a, Sema3b, Tradd, Casc3, Eml4, Serpinf1, Tm2d1, Zfhx2, H2-M3, Cd40, Zbtb7a, Rnase6, Aoah, Pcdh15, Gripap1, Lpxn, Arih1,
Fam216a, Pacs1, Ago3, Rapgef2, Mast4, 2410002F23Rik, Nrp2, Slc45a3, Zbtb38, Fam20c, Hk3, Mrtfa, Irag2, Shisa5, Rps27a, Smc4, Nr6a1, Klhdc8b, Hspa13, D16Ertd472e, Cybb, Fadd, Syk, Ift140, N4bp2l1,
Nfkbiz, Ido1, Sirt2, Anxa4, Mamstr, Hivep1, Abtb3, Fndc7, Slc18a1, Vwa5a, Nup85, Srgn, Frmd5, Sumo3, Lrrc25, Fcgr1, Gosr2, Zfp740, Rad52, Clec7a, Ms4a6d, Niban3, Zfp513, Thg1l, Ivns1abp,
Crtc2, Rela, Dnajc2, Denr, Erich3, Rasgrf2, R3hcc1l, Tbc1d14, Nek6, Nudt9, Smim35, Zfp622, Mfsd1, Phf23, Ugt1a6a, Gm5475, Gusb, Pdss1, Hnrnpdl, Psmb9, C1qc, Tnip1, Ints13, Phf14, Ly86,
9430069I07Rik, Havcr2, Pml, Stat3, Rabgap1, Cbx1, Trim25, Trp53, H2-K1, Tmem131l, Tamalin, Trbv12-1, Map4k2, Map2, Dusp5, H2-Ob, Rin3, Lbhd1, Gpr141b, Ptp4a2, Gpr68, Ccl17, Creb1, Psme2, Inka1,
Aak1, Gyg1, Myl4, Cfap77, Rgs7, Nfe2l1, Ascc2, Ms4a14, Eml6, Tank, Capza2, Bcl2l1, Noct, Atxn7l1, Mtrf1l, Mtbp, Tnfaip8l1, Slamf6, Hfe, Kctd17, Cdc14a, Nsmaf, Mx2, Sh3tc1, Camkk2,
Tcof1, Calhm6, Ms4a1, Arl5b, Sptan1, Agrn, Prkcd, B3galnt2, Sh2b3, Ms4a4c, Map3k8, Ift52, Mpdu1, Cd68, Cuedc2, Tor3a, Birc3, Wdfy3, Gsdmd, Slc16a6, Arf4, Zc3hav1, Cyfip1, Marveld1, Slc15a3,
Gbp2, Spdl1, Arl10, Trim56, Tesk2, Kcnh4, C3ar1, Hsd17b11, Zeb2, Pigv, Batf2, Snx8, Stap1, Zfp958, Hepacam2, Parp11, Ier3, Xpnpep1, Wdfy4, Ift57, Smad5, Pitpnm1, Styk1, Ccl22, Bcl3,
Atp2a2, Rdm1, Cdkn2d, Tnni2, Fblim1, Elmo1, St6galnac6, Rbpj, Timd2, Hdhd2, Cep131, Ell3, Cdkn1a, Ube2d3, Mapk6, Sval1, Zbtb26, Wnt6, Fnbp1, Rbm5, Atr, Gbp7, Klra17, Tfeb, Pinlyp,
Klrk1, Ibtk, Mon1b, Mpnd, Cfap54, Lilra6, Manba, Malt1, Grcc10, Gpr19, Pdxp, Hells, Ccdc122, Kansl1l, Tlr9, Tlr12, Glipr1, Fgf9, Gm19345, Tapbpl, Ccdc134, Mef2c, Slc8b1, Mink1, Cd300lf,
Apol7c, Rnf170, Krcc1, Nxf1, Pdlim2, Tpd52l2, Rnasel, Tpr, Ifitm3, Akap13, Prkrip1, Rnf13, Amz1, Slamf8, Slc37a2, Ccdc50, Lyrm2, Rnd1, Pacc1, Kat5, Hnrnpk, Anapc1, Arhgef40, Cd69, Aasdh,
Rara, Bend6, Tcp1, Ifna14, Grhl1, Etv4, Wdr70, Amer1, Zfp367, Pea15a, H2-Q7, Tcea1, Polr1f, Hax1, Pdyn, Clec4a1, Zhx2, BC035044, Chp1, Tdg, H2-Q6, Bank1, Rnf213, Adap1, Pheta1,
Ift80, Znrf1, Scand1, Hk1, Braf, Actr3, Dap3, Wfdc21, Eif4enif1, Cd84, Gm6034, Rcsd1, Kmo, Tuba4a, Zmym6, Alg9, Gramd2a, Gbp8, Nfu1, C1galt1, Cyb5a, Psat1, Cfap126, Elp5, Dock10,
Tlr6, Dmpk, Picalm, Nsun6, Slc12a2, Vmp1, Il7r, Fbxl3, Inf2, Gm10699, Tmem229b, Ulbp1, Endod1, Erbin, Cxcl10, Bfsp2, Nfkbia, Relt, Cxcl16, N4bp3, Eif4g2, Nipal3, Gpatch2l, Commd8, Hk2,
Pde4c, Polm, Dnajc7, Slfn2, Fgr, Sema4a, Clec5a, Enthd1, Soat2, Gm10521, Tmem128, Ifngr1, Adgre5, Cyld, Septin9, Atp8b4, Mindy3, Zbtb18, Vash1, Ifnb1, Plscr1, Sla, Cd80, Chid1, Prrc2c,
Slc13a1, Atp8a1, Tmbim6, Il16, Jag2, Mllt11, Rmi1, Adgb, Slc35b2, Zfp36l1, C1qb, Letm1, Mlxip, Nfkbie, Il1b, Exoc3l4, P2ry10, Gmfg, Tmem192, Elmod2, Pnpla3, Dlgap4, P2ry14, Ppip5k2, Cobll1,
Plek, Gtpbp1, B2m, Txnip, Zfp429, Cchcr1, Furin, F930015N05Rik, Clec4b1, Psen2, Nudt13, Treml4, Nfkbib, Plat, Synpo, H2-T22, Serhl, Rfx5, Gpr84, Naa15, Rac2, H4c1, Mab21l3, H2-M2, Ms4a6c,
Golgb1, Iscu, Maskbp3, Ptpn2, Anxa5, Slc37a3, Pcnx3, Zdhhc21, Gna15, Gna13, Engase, Tcirg1, Dcaf11, Ptch1, Trmt112, H2-T10, Wrap53, Bmal1, Gadd45b, Shank1, Fen1, A3galt2, Nfatc2, Il10rb, Cntnap5c,
Tmigd3, Snx11, Bcl2a1b, Bcl9, Lilrb4a, Casp8, Ptpa, Gm16181, Pef1, Srrt, Mis18bp1, Apol10b, Gm7008, Nmbr, Ptdss2, Chrac1, Mettl28, Mtus1, Oxsm, Nox1, Igsf9, Cd8a, Azin1, Mmp9, Rad9a,
Evi2a, Nek8, Gtpbp6, Zfand2b, Dglucy, Gfi1b, Ptpn3, Ms4a7, Cbll1, Phlda1, Txn1, Slc22a15, Isg15, Apobr, Pisd, Extl2, Bcl10, Tcf7l2, Mgat4a, Gm10384, Atic, Taf4b, Agmo, Dot1l, Ppp1r11,
Ints7, Nup93, Cep350, Ucp2, Mogat1, Klrb1b, Spef1l, Myo18a, Hnrnpu, H2-DMb2, Tnfaip2, Tg, Pla1a, Zfp456, Ccdc186, Ppp1r15a, Ext1, Tnf, Fcer1g, Dek, Arrb1, Lrrk2, 9130008F23Rik, Eny2, Lyrm1,
Ddx59, Abl2, Zmynd15, Id1, Plpp1, Il1a, Ebi3, Itga2b, Tlr5, Zfp62, Mmp12, Axl, Slc30a3, Lgals9, Asgr2, Fyb1, Inpp1, Mpc1, Rnf122, Lrp11, E2f8, Ccnh, Urm1, Sbf2, Csf2,
Spop, Tbc1d4, Msl1, Adgre1, Optn, Ica1, Zfp800, Ppp1r18, Lin54, Oasl2, Cyp4v3, Zfp217, Ints3, Rpia, Tagap, Sec61a2, Hint3, Lrrfip1, Plekhh3, Zup1, Mmp25, Lrrc63, Psmd7, Mfsd11, Slc68a1,
St3gal3, Trbv13-1, Clec9a, Serpina3g, Tdrd5, Rilpl2, Fcmr, Cep162, Sh2d1b1, Gphr, Ppm1d, Sh3bp2, H2-Q10, Atrnl1, Rarb, Ccrl2, Alkbh5, Batf3, Coprs, Lrch3, Osbp, Hs3st6, Or11i1, Lrp1, Rnf38,
Evl, Tmt1a, Zc3h7a, Rasa4, Pheta2, Tnfsf13b, Rab43, Dhx40, Cpeb3, Jak2, Gm8369, Stx11, Sde2, Ctsh, Rnf31, Rabgap1l, Cd83, Lrch4, Tlcd1, Usf1, Pdzd9, Schip1, Opn3, Serpinb9, Ncf1,
Adra1a, Cdh13, Klk1b16, Elovl6, Polr2a, Stn1, Chchd1, Ier2, Fbxo7, Ripk2, Slc30a7, Ptprc, Tufm, Or10aa1, Rasd1, Ncf4, Nlrp3, Polr2g, Htr7, Ube2d2a, Leprotl1, Ptp4a1, Tmem200b, Or10v9, Or6k2,
Slc39a13, Plk4, Spag9, H2-Eb1, Sec62, Slc11a1, Col17a1, Lrrc8d, Or5b113, Tpd52, Cfp, Nfam1, Gm12185, C5ar2, Gpr33, Cln3, Hdgf, Neurl3, Fus, Ifrd1, Lzts2, Atp6v0a1, Wsb2, D930048N14Rik, Tmem106a,
Ing2, Foxp4, Ifrd2, Cetn4, Slfn8, Klf10, Rcbtb2, Ccdc33, Laptm4b, Ifnar1, Cmtm7, Gpbp1, Rsl1, Dnajc10, Aim2, Grn, Pknox1, Zcwpw1, Cebpg, Srgap2, Tle1, Btla, Slc6a12, Clec2d, Mapk1ip1l,
Sulf2, Poli, Chd9, Stk10, Ldlr, Dgkg, Rfxap, Sfmbt1, Phlpp1, Kif5c, Sri, Myc, Mtmr14, Tmem223, Fam171a2, Ppm1m, Esyt3, Supv3l1, Itgb1bp2, Or2d2b, Ptpn22, Ifih1, Cyp7b1, Arhgap30, Sh3bp5,
Fcgr4, Cd82, Nhlrc3, Lrrc8c, E2f3, Arid3b, Prnd, Vgll4, Bcl2a1a, Rhoh, Ptk2, Myd88, Gbp5, Itpkc, Ubash3b, Il1r2, Fcrl1, Ca13, Ywhaz, Rgs9, Bhlhe40, Nvl, Ints5, Trmt10a, P4ha1,
Rheb, Pop5, Parp8, Or5v1, Slc2a6, Dbnl, Zkscan17, Cd86, Pax6, Lmna, Tlr2, Mcl1, Zfp111, Cd44, Tap1, Clec4a4, Pik3cd, Ifi205, Cep128, Nuak2, Dmwd, Prss50, Tnfrsf1b, Ikbke, Haus8,
St8sia4, Oasl1, Asxl1, Il23a, Plekha4, Lamp1, Synj1, Wrnip1, Zc3h12a, Katna1, Ubl7, Pias3, Mdc1, Med11, Baz2b, Tanc2, Asap1, Fis1, Plekha2, Cirsr, Ccdc85b, Bdp1, Rab7b, Evi2b, Tm9sf4,
Maco1, Irf2, Il6, Kansl1, Aff1, Nup160, Itgax, Ifi203, Tomt, Gm11146, Gpr4, Tmcc3, Oard1, Brd2, Borcs6, Cysltr1, Gsr, Dnal1, Frmd4b, Sgms1, Arnt, Ndufaf3, Tiparp, Kcng3, Icam1,
Traj47, Cxcl9, Actn1, Dipk1a, Prkar1b, Bbc3, Bcl2a1c, Ube2e3, Rgs3, Srsf5, Cops7b, Ctsz, Ube2k, Cyp27a1, P2ry12, Tlr11, Serpinb12, Ahcyl2, Zbtb10, Cxcl11, Tnip3, Coq8a, Mgat5, Slc23a4, Cdc42ep4,
Gm29094, Kif23, Ppfia4, Gnl3, Plekhh1, Kif1a, Tmem39a, Susd6, Smg1, Sfr1, Med13, Lair1, Ddx4, Tlr3, Myh9, 9930022D16Rik, Itga5, Ralgds, Bcl2a1d, Smdt1, Tasl2, Tespa1, Blnk, Cystm1, Lasp1,
Cst3, D5Ertd579e, Irf8, Ctdspl2, Acaa2, Chd2, Prex1, Tlcd2, Cd53, Msh6, Rassf5, Gm28041, Gckr, Mepce, Dynlt4, Dnah2, Srsf2, Nfkb1, Upf2, Ccnl1, Ikbip, Tmem258, Zfp617, Nrg4, Rps2,
Mrpl13, Srd5a3, Tubb5, Pecam1, Fam8a1, Sdc4, Galnt1, Sbds, Snrnp35, Fcgr3, Stxbp3, Aebp2, Gm10160, Ssx2ip, Fhad1, Gpatch2, Stpg1, Gstp3, Tnfrsf10b, Prr14, Manbal, Irf5, Tbkbp1, Pde7a, Nbeal1,
1810062G17Rik, Unc119, Gsto2, Mrpl18, Il27, Rassf2, Uhrf1, Scimp, Ccdc88b, Nudt17, Dnajc5, Oaz1, Tnfaip3, Gsap, Itga4, Jak3, Csrnp1, Drap1, Ilk, Dennd4b, Fancc, Isg20, Klre1, Hmgn3, Rangap1,
Trim7, Ccl5, Snx10, Lcp2, Dennd4a, Tbc1d1, Foxh1, Kctd12, Ptpn6, Atp5pd, Arhgap27, Milr1, Or10aa3, Shc4, Idh1, Timm44, Ptpro, Tspan8, Cfap61, Dnajc12, Ccdc107, Polg2, Larp1b, Nuggc, Madd,
Tcstv6a, Nqo2, Fabp9, Parvg, Plgrkt, Pdcd1lg2, Fads2, Cnksr3, Zfp84, Dcun1d5, Cacna1s, Phf11b, 5730522E02Rik, Xrcc1, Mier3, Acod1, Sh2d6, Tns3, Pot1a, Gypc, Syne2, Ifi209, Map3k5, Egln2, Prdx5,
Phf11, Ccdc73, Prkar2a, Mrpl17, Mt1, Sema4c, Arhgef2, Nadk, Slc26a11, Stap2, Marchf1, Anapc13, Lacc1, Rab11fip1, Prx, Ifi211, Cyba, Ifna2, Ecm1, Cog4, Rnaseh2b, Tgtp2, Sec22a, Cd24a, Ankhd1,
Ksr1, Ppfibp1, Hc, Mlkl, Ppp1r12b, Dusp2, Lrch1, Zbtb6, Tab2, Nme8
